Compound: VAS2870
Species: Homo sapiens
Database: Probes & Drugs

Targets (6):
- CYBB (cytochrome b-245 beta chain): biochemical pActivity 5.96; cellular pActivity 7.0
- DUOX1 (dual oxidase 1): cellular pActivity 6.16
- DUOX2 (dual oxidase 2): cellular pActivity 5.57
- NOX1 (NADPH oxidase 1): biochemical pActivity 4.14; cellular pActivity 6.3
- NOX4 (NADPH oxidase 4): biochemical pActivity 4.91; cellular pActivity 5.21
- NOX5 (NADPH oxidase 5): biochemical pActivity 5.75; cellular pActivity 5.68
